Organism: Danio rerio
Source: ZFIN single-gene phenotypes, by affected structure or process
Aspect: zebrafish anatomy

Genes whose perturbation gives this phenotype (5):
- adrb3b (adrenoceptor beta 3b): (malformed) WT + MO1-adrb3b ZDB-PUB-090629-12
- aldh1a2 (aldehyde dehydrogenase 1 family, member A2): (absent) WT + MO1-aldh1a2 ZDB-PUB-140116-2
- hmx1 (H6 family homeobox 1): (mineralized) hmx1<iro3/iro3> ZDB-PUB-220413-4; (mineralized) hmx1<iro2/iro2> ZDB-PUB-220413-4
- hoxb5a (homeobox B5a): (decreased size) hoxb5a<sud125/sud125> ZDB-PUB-240629-7
- nkx3-2 (NK3 homeobox 2): (parapophysis 2 decreased size) nkx3-2<uu2803/uu2803>; ba2Tg (AB) ZDB-PUB-210820-6

Further genes annotated to more specific terms (3):
- chd7 (chromodomain helicase DNA binding protein 7)
- fgfr3 (fibroblast growth factor receptor 3)
- hoxb6a (homeobox B6a)

Phenotype: vertebra 2
Vertebra that is posteriorly adjacent to vertebra 1.
Identifier: ZFA:0001168
Synonyms: cervical vertebra 2
Parent terms: is a Weberian vertebra
Child terms with annotated genes: intercalarium (2); parapophysis 2 (2)
